Organism: Drosophila melanogaster
Source: Gene Ontology annotations
Aspect: biological process
Evidence codes: IGI genetic interaction; IMP mutant phenotype

Genes annotated directly (35):
- alph (alphabet): involved in, IGI with slpr PMID:19064708
- Arpc3B (Actin-related protein 2/3 complex, subunit 3B): involved in, IMP PMID:35562934
- betaTub97EF (beta-Tubulin at 97EF): involved in, IMP PMID:35562934
- bsk (basket): involved in, IMP PMID:14585960; IMP PMID:15457211
- Ced-12 (Ced-12): involved in, IMP PMID:15457211
- CG12164 (uncharacterized protein): involved in, IMP PMID:35562934
- CG14456 (uncharacterized protein): involved in, IMP PMID:35562934
- CG16758 (uncharacterized protein): involved in, IMP PMID:35562934
- chm (chameau): involved in, IMP PMID:22412942
- Crk (Crk oncogene): involved in, IGI with Pvr PMID:15457211
- Doc1 (Dorsocross1): acts upstream of positive effect, IMP PMID:35562934
- Doc2 (Dorsocross2): acts upstream of positive effect, IMP PMID:35562934
- Doc3 (Dorsocross3): acts upstream of positive effect, IMP PMID:35562934
- Dok (Downstream of kinase): involved in, IMP PMID:16339186
- dpp (decapentaplegic): acts upstream of positive effect, IMP PMID:35562934
- hep (hemipterous): involved in, IMP PMID:15457211; IGI with slpr PMID:19064708; IGI with Rab30 PMID:19427848; IMP PMID:19427848
- Jra (Jun-related antigen): involved in, IMP PMID:16930585
- kay (kayak): involved in, IMP PMID:16930585
- KLHL18 (Kelch like family member 18): involved in, IMP PMID:19624754
- mbc (myoblast city): involved in, IGI with Pvr PMID:15457211
- Mec2 (Mec2): involved in, IMP PMID:35562934
- Mmp2 (Matrix metalloproteinase 2): involved in, IMP PMID:17082773
- Mnn1 (Menin 1): involved in, IMP PMID:16930585
- msn (misshapen): involved in, IMP PMID:15596544
- pcm (pacman): involved in, IMP PMID:18547166
- Pcp (Pupal cuticle protein): involved in, IMP PMID:35562934
- pnr (pannier): acts upstream of positive effect, IGI with Doc3 PMID:35562934
- puc (puckered): involved in, IGI with slpr PMID:19064708
- Pvr (PDGF- and VEGF-receptor related): involved in, IMP PMID:15457211
- Rab30 (Rab30): involved in, IMP PMID:19427848
- Sdr (Secreted decoy of InR): involved in, IMP PMID:35562934
- slpr (slipper): involved in, IGI with Pvr PMID:15457211; IMP PMID:16888342; IMP PMID:19064708
- Src42A (Src oncogene at 42A): involved in, IMP PMID:15857910
- tkv (thickveins): acts upstream of positive effect, IMP PMID:35562934
- Traf4 (TNF-receptor-associated factor 4): involved in, IGI with bsk PMID:14585960

GO term: imaginal disc fusion, thorax closure
The joining of the parts of the wing imaginal discs, giving rise to the adult thorax.
Identifier: GO:0046529
Parent terms: is a post-embryonic animal morphogenesis; part of imaginal disc fusion
